# proprotein convertase 1/3 deficiency

Organism: Rattus norvegicus
Source: Alliance of Genome Resources disease annotations
Evidence codes: IEA electronic annotation

A syndrome characterized by severe childhood obesity, hypoadrenalism, hypogonadism, reactive hypoglycaemia, and elevated circulating levels of certain prohormones that has material basis in homozygous or compound heterozygous mutation in the PCSK1 gene on chromosome 5q15.

Associated genes (1):
- Pcsk1 (proprotein convertase subtilisin/kexin type 1): implicated via orthology, IEA based on PCSK1 (Hsa)

Identifier: DOID:0111698
Synonyms: obesity and endocrinopathy due to impaired processing of prohormones; obesity due to prohormone convertase I deficiency; obesity with impaired prohormone processing; PCI deficiency; PCSK1-RELATED CONDITION
Parent terms: is a autosomal dominant disease; is a autosomal recessive disease; is a syndrome; is a endocrine system disease; is a obesity
